Organism: Homo sapiens
Source: miEAA, NPInter precursor

microRNAs (1):
hsa-mir-194-2

microRNA set: RP11-423O2.5
